Condensation of Prophase Chromosomes
Homo sapiens, miEAA, miRPathDB Reactome mature

microRNAs (36):
hsa-miR-31-5p, hsa-miR-6802-5p, hsa-miR-363-5p, hsa-miR-425-3p, hsa-miR-4507, hsa-miR-1276, hsa-miR-34a-5p, hsa-miR-4758-5p, hsa-miR-4483, hsa-miR-146a-3p, hsa-miR-6756-5p, hsa-miR-138-5p, hsa-miR-4766-5p, hsa-miR-3940-5p, hsa-miR-1287-5p, hsa-miR-760, hsa-miR-5693, hsa-miR-6748-5p, hsa-miR-92b-5p, hsa-miR-6839-3p, hsa-miR-629-5p, hsa-miR-1238-5p, hsa-miR-8057, hsa-miR-652-3p, hsa-miR-6745,
hsa-miR-193b-3p, hsa-miR-3935, hsa-miR-1293, hsa-miR-6822-3p, hsa-miR-6766-5p, hsa-miR-5004-3p, hsa-miR-6793-5p, hsa-miR-6759-5p, hsa-miR-100-5p, hsa-miR-296-3p, hsa-miR-98-5p
